# Arrhythmia

Organism: Homo sapiens
Source: miEAA, MNDR precursor

microRNAs (3):
- hsa-mir-1-1
- hsa-mir-1-2
- hsa-mir-133a-1
